negative regulation of B cell proliferation
Danio rerio, Gene Ontology annotations

Any process that stops, prevents or reduces the rate or extent of B cell proliferation.

Identifier: GO:0030889
Synonyms: down regulation of B cell proliferation; down-regulation of B cell proliferation; downregulation of B cell proliferation; negative regulation of B lymphocyte proliferation; negative regulation of B-cell proliferation; negative regulation of B-lymphocyte proliferation
Parent terms: is a regulation of B cell proliferation; is a negative regulation of lymphocyte proliferation; is a negative regulation of B cell activation
Regulates: negatively regulates B cell proliferation
Aspect: biological process
Evidence codes: IEA electronic annotation

Genes annotated directly (1):
- tyrobp (transmembrane immune signaling adaptor TYROBP): involved in, IEA
